PC(18:2(9Z,12Z)/22:4(7Z,10Z,13Z,16Z))
Homo sapiens, Harmonizome dataset HMDB Metabolites of Enzymes

Link: http://www.hmdb.ca/metabolites/HMDB08153
Set type: metabolite
Association: protein-metabolite associations by manual literature curation
Measurement: association by literature curation

Genes (77):
PCYT1B, PITPNM2, LPCAT1, PEMT, APOA5, PLD2, PLA2G4B, PLA2G12A, PLA2G4F, PCYT1A, ABCB4, ATP10A, PTDSS1, PLSCR3, BDH1, PLCD3, LCAT, PLA2G2C, CHKA, PLA2G15, PLSCR5, PLA2G2F, PITPNB, PITPNA, PLA2G4A,
ATP8B2, PLA2G4E, ATP11B, PLSCR4, PLD6, ATP8B3, ATP11A, LPCAT2, ATP8B1, ARFGAP1, CLC, PLTP, ATP8A1, PLSCR1, PLB1, PLA2G4C, PLD1, PLD4, CEPT1, CHPT1, ATP9A, ATP11C, PNPLA6, SGMS2, PLA2G2D,
PEBP1, SCGB1A1, PLA2G1B, PEBP4, PLA2G6, ATP10B, PLA2G3, PLA2G12B, LYPLA1, MOGAT2, LYPLA2, LPCAT3, SGMS1, PLA2G2E, PLA2G10, PCTP, PLSCR2, PLA2G4D, PITPNM1, PLD3, ATP8B4, PLA2G5, LRAT, PLA2G2A, PITPNM3,
ATP8A2, ATP10D
